# GCM1 (GCM transcription factor 1)

Organism: Homo sapiens
Source: ChEA3 tissue library, adipose
Content: genes co-expressed with the factor in samples of this tissue

Co-expressed genes (300):
PCDH17, CNR2, RP11-354K4.1, SLC25A48, CNNM2, ZNF320, FBXO48, RP11-113I24.1, NEUROD2, FAM76A, ACVR2B, RPSAP48, MEMO1, PPM1N, GPR85, ELAVL3, ZNF652, FGF8, CD47, SLC60A2P1, KCNJ3, CYCSP35, CELF5, GBP1P1, NPFFR1,
CACNA1A, LANCL3, RNASEH2B, RPGRIP1, TTC39C, CDKL1, BTBD9, CTD-2062F14.2, PPIL6, BCDIN3D, DPP6, AC091493.1, CFAP157, MIA2, FGF18, EFR3B, RP11-43P5.1, ZNF280B, STK31, PCDHB1, PGBD4, CCR4, MARVELD2, CDC42SE1, MS4A10,
LRRC37A, ZNF66, SPATA4, B3GAT2, FAM184B, MMACHC, MIR1915HG, TRIM72, DCLRE1C, MTHFD2P1, SYCP3, CD3G, RP4-569D19.5, GPR35, PDGFA, SULT1A1, SDC3, UBTFL9, STRIP2, SLC26A4, RP11-38O23.4, SLX4IP, GPATCH2, RPS3AP46, SLC30A7,
SHISA2, MYO15A, RAD51C, EMX2, GJD2, PPIAL4G, ALG14, RP11-628J14.1, SCUBE1, PAK3, WNT3, HNF1B, C16orf54, GPM6A, RSRC1, PCNX2, ZNF578, ZNF688, HMGN1P14, SHOX, KCNMB4, MYO3B, CNKSR2, SPATA17, CELF4,
ZNF527, ZNF284, RP11-473P24.2, PARD6B, MARVELD3, TIMM50, RPS2P45, RP11-93O17.2, RIPPLY3, KIAA1210, COA6, ZNF70, LLNLF-187D8.1, SERAC1, DPF3, ZNF333, GDPGP1, SENP2, SLC25A45, PRRT2, SYT12, GRM3, CPNE5, VRK3, ERCC4,
TIAL1, SAMD12, RP11-334E6.2, FAM234B, ZNF414, MYOG, WDR36, INTS6, SLITRK5, SLC15A1, AFMID, PIGX, PCDHB9, SHROOM1, KLLN, RP11-350G24.2, ZSWIM1, RBM23, KCNMB1, KXD1, ADNP, GRIN2A, RAD52, DCUN1D3, ZNF546,
METTL2A, MIR9-1HG, SUZ12P1, MIMS1, MAFF, ZBTB20, RP11-217O12.1, RP11-480O10.2, U2AF1L4, TOX4, MPZL3, CDH7, ZNF506, PCSK6, ADRB1, ZNF268, KBTBD7, PITX1, CCNI2, NOX4, ZNF836, ZNF100, PTGIR, TBC1D7, NTNG1,
ZNG1E, TRIM59, ARHGAP44, MS4A2, SNRPD1, RBM41, ASB15, LRRC4C, DNMT3A, HSPA1B, CTD-2369P2.10, NMD3, RAB12, B4GALT1, TNFRSF13C, STAG2, CPEB1, HAUS5, SFI1, SYT14, FAM110D, ZDHHC2, SLC41A2, MIXL1, RP5-994D16.11,
VDAC1P8, RIC3, CTSLP2, CHST5, IBA57, CRIPT, GABBR2, GINS4, ADH6, AC073055.2, ANK3, ANKS1B, KAT8, ETFBKMT, SKIDA1, SRSF6, RND2, MRPS23, PRKN, HACE1, SLFN13, RP11-356C4.6, RP3-455H14.1, SRCIN1, AC000367.1,
SEC63P2, OR7E55P, OR7E148P, OR4F6, CH507-42P11.1, DNAJC19P1, PHF5AP1, THRAP3P1, HMGN1P30, RP11-159K7.1, RP11-525E9.1, PRAMEF17, UBE2V1P9, TBC1D3JP, TBR1, CBX1P2, YBX2P1, PTGES3P3, AC008686.1, RP3-347M6.2, OR7E21P, BRD7P1, EEF1A1P31, SLC35G3, STK33P1,
MTRF1LP2, RP11-375N9.2, ABC7-42418200C9.1, KRTAP5-4, AP000357.4, CCNL2P1, HTATSF1P1, RP5-928E24.4, RP11-179A10.2, RP11-109N23.5, HEPACAM, MKI67P1, Z69890.1, NOL4, RP11-349G13.3, RPL7P10, RP4-673D20.6, TNRC18P3, NEUROD1, NIFKP4, ABC13-47656900H15.1, RPL6P2, MEIOSIN, RP11-451G4.2, TUBBP2,
RP11-603J24.7, IL1RAPL1, MIP, RP11-567O18.1, AC140076.1, MDGA2, SLC13A1, AANAT, WI2-89927D4.1, CENPUP2, BROX, RPS4XP13, RP11-694O4.1, RUNX3, ARL4A, RP11-548H18.2, CDIN1, AC009948.7, NUDT6, CTB-60B18.10, CRB1, C3orf70, FAM110B, RP11-423E7.1, MOGAT3
